Gja3
Mus musculus, miEAA, miRTarBase mature

microRNAs (2):
mmu-miR-19a-3p, mmu-miR-19b-3p
